adrenal gland
Homo sapiens, Harmonizome dataset HPA Tissue Gene Expression Profiles

Either of a pair of complex endocrine organs near the anterior medial border of the kidney consisting of a mesodermal cortex that produces glucocorticoid, mineralocorticoid, and androgenic hormones and an ectodermal medulla that produces epinephrine and norepinephrine. (BRENDA Tissue and Enzyme Source Ontology, BTO_0000047)

Set type: tissue
Association: gene-tissue associations by differential expression of gene across tissues
Measurement: gene expression by RNA-seq

High expression (1513):
ZNF836, HSPD1, GCNA, GSTA4, TH, AKR1B1, TMEM138, DXO, WHR1, CCN3, AS3MT, TAFA3, LONP1, HSPE1, HSD3B2, ABCF3, FDXR, FDX1, THAP2, PRMT9, CREBL2, MERTK, EOLA1, EOLA2, NTRK1,
RBBP7, RARS2, CYB5B, MRPL33, PTS, MINAR1, SOAT1, ZBTB21, CYP21A2, SELENOM, LRRC58, CCDC90B, CYP17A1, QPCT, ZBED10P, SCAP, NPC1, AKAP7, DBH, SCARB1, TRUB1, GNPTG, CHCHD2, MGARP, FBXO9,
ELP1, CEBPZ, C2CD2, ZNF331, RET, MAP3K15, PEX3, GRPEL1, ARHGAP36, ACP1, MOSMO, TBCA, FAM43B, BBLN, CASP9, MAP3K5, FANCL, CYP11A1, RDX, RAB9A, CCDC134, SRA1, BBS2, PNMT, UNG,
SPATA46, SPTSSA, RWDD4, TOB1, COX7A2L, C12orf60, PHOX2A, NAT9, CAMK1, KCTD3, KCNJ5, WHRN, GJD2, KIF16B, VWA5B2, TBC1D8B, PORCN, PTPDC1, CREM, CHRNA3, DRGX, TRAPPC2L, COMMD4, KCNK2, GNRHR,
USP35, CYB561A3, STAR, PENK, CTNNAL1, AVPR1A, HTATSF1, TMIE, JAZF1, MRPL50, HS2ST1, ZNF460, KCNK3, RMDN2, TXN2, RNASEK, COQ10B, SLC2A8, CIMIP2B, UCP1, CHGB, PLBD2, PHF10, MCOLN3, SIRT1,
TFB1M, IFITM10, BABAM2, SRP9, PPIL1, ALKAL2, MTRES1, MOB4, PLEKHA3, TAFA4, SLC23A2, PRDX3, PEBP1, NR0B1, INAFM1, HSPA9, ARFGAP3, DDB1, NGB, S1PR3, MBOAT7, ARL5B, DMAP1, UQCC5, ASB4,
CCDC86, SYAP1, IFI27L1, CCZ1, HOXA5, VAT1L, TXNRD1, PIGF, ZNF571, CNST, MCFD2, HSPE1-MOB4, GRIK1-AS2, MINDY3, CHRNB4, PDP1, ZNF275, MCF2, ZNF616, RIMS2, SRXN1, TMEM167A, TNXB, PIK3C3, CT55,
SLC18A1, CPEB4, CD46, ERV3-1, ACYP1, PPIF, PACSIN2, PPP1R17, ALAS1, NIPSNAP3A, TMEM217, FNDC4, SCPEP1, EMC7, MT2A, PRLHR, DHCR24, TFB2M, DRD2, GSTT2, RD3, NLK, SIAH2, MRPS22, GRIK1,
SLC66A1, ABCB1, PIGP, ZRANB1, ACTR10, POLR2K, UTS2, BPNT2, C1QTNF1-AS1, DUSP16, SHOC1, TP53TG3B, PNPLA8, KLHL4, PAIP2, VAPA, LRRC61, ECE1, RHOT1, RBKS, AGRP, KLHL29, NSFL1C, TBC1D4, COMMD6,
MYO7A, SRRM3, PGAP1, ZNF117, KLHDC8B, CBLN4, METTL15, C8orf33, TMC2, C6orf120, TSFM, LLPH, C1orf122, SLC26A11, ZDBF2, GASK1B, B4GALT6, MLH3, GSTT2B, MISO1, SLITRK4, BORCS7, TM7SF2, USP48, IGSF1,
TMEM50A, EPHA8, APBB3, EPB41L1, MTRNR2L2, MTRNR2L10, STK32A, DIABLO, RHEB, ABCA1, ST8SIA5, ERN1, FAM163A, TP53TG3, SLC25A10, COL22A1, RPP40, C7, CYB561, TSNAX, SLC35F5, C2orf69, SLC35G2, COQ6, PDGFD,
ZMYND8, PYURF, CEBPB, ADGRV1, C1GALT1C1, PTPN20, KCNK9, BMAL1, DNAI3, ANKDD1A, ANO4, NR4A2, HSPA1B, SGSH, LRRC38, MRPL49, HLTF, IZUMO1R, GET4, ATR, ZDHHC19, PRCD, JMJD4, LMBRD1, STAMBPL1,
NT5DC2, NAXD, INTS13, COA4, SYT2, PELO, SLC47A1, MAB21L1, NBPF1, OSBP, ESR2, CASD1, STARD6, TESK1, SMARCA5, DDRGK1, RARRES2, HSPA1A, TLX2, MPV17, TRAPPC2B, INHA, WNT8B, SREBF1, CILK1,
DNAJC25-GNG10, ZNF547, FNDC10, COQ2, SLC10A4, MAP3K13, UPRT, ZNF141, ADAMTSL2, ZNF641, HCRTR1, SLC6A2, PTOV1, ARC, ANKRD46, SLC18A2, PRPH, SNAPC3, NR5A1, PCDH15, PCNX1, ADORA3, APIP, TPD52L1, TRIM6-TRIM34,
CHM, MTMR6, PAPSS2, TPBGL, METTL9, FSTL5, ALAD, SLC35D3, FADS2, AHI1, C1orf53, ST3GAL5, SERAC1, SLC16A9, GNS, ACTR3C, HMBOX1, RGN, DLK1, TXLNG, RAPGEF4, AP2M1, AMHR2, ETV5, SH3BP5,
KCNA4, NDUFAF1, ATP2B3, MRPS21, TP53TG3D, MRAP, VSTM4, MCF2L2, CTSA, GRAMD1B, TMEM63C, UNC13A, H2BC15, MOSPD3, LDHAL6A, PROKR1, SCG2, H4C9, ME1, ZNF541, C2orf66, TSC2, NKAIN1, UQCC4, RABL3,
MRPL32, DYNLT3, RNF144A, VAPB, RUNDC3B, UBXN6, SHF, RHBDD2, KCTD21, EXTL2, AOX1, OSTM1, MED19, IKZF4, MYT1, TRMT61B, LMBR1, TMEM179, UNC5C, FADS1, GZF1, PABPN1L, EPHX1, NUP62CL, ACADVL,
NR4A3, TMEM106B, PMPCB, RAB18, KCNN2, EXOSC7, CYB5R5, PABPC5, ECE2, RTL1, CALY, STRAP, OXR1, RSAD1, KCNMB4, FNDC9, RNLS, NME2, SMARCA1, HDDC2, RAB22A, RHOB, TMEM209, SPINK13, DHCR7,
COX17, BRINP2, FLOT1, GOLM2, HSD17B7, ISCU, KCNH5, NTMT1, ARHGEF40, ARMCX3, NRCAM, CHRNA7, MAPK4, ATP6V1D, UNC5A, MIMS2, CBLN3, TP53TG3C, CDH18, SLC8B1, PVR, JADE3, NPTX2, KCNQ2, OSGEPL1,
RORA, DNAJC12, ALG8, NCKAP5L, SLC35E3, ZSWIM7, CKAP5, LRRN3, ZNG1B, PEG10, CCZ1B, CNGB1, DNM3, LRRC8B, ZSWIM5, MOCOS, SIK1, LINC02898, SYT4, CHGA, NANP, CBARP, MTRNR2L8, SUMO1, PNMA8B,
ZNF711, LRMDA, LINC02691, AP2A1, SLC24A2, DNER, MRPL57, TUBB4A, ZFR2, PBX3, CALN1, TMEM130, MPV17L2, MRFAP1, RAET1G, DNAH11, ASMT, SCD5, NAP1L5, EDA, SCRT1, SEZ6L, SNU13, NUDC, NAPB,
APC2, TGM4, BSN, RPE, TMEM59L, CHD5, ASIC4, PPM1E, FBLL1, LRRC42, SCN3B, ASTN1, NAPA, IBTK, MORC4, AAMDC, EMID1, UNC79, SLC12A5, TMEM151B, PCDHGC4, CDK5R2, ELAVL4, TAGLN3, CELF4,
NAALAD2, CACNG7, TCEAL6, ING2, GPAT4, CABP7, COMT, SYP, FAM50A, SNRPG, KLHL7, MAGEE2, RUNDC3A, GNG3, CYP19A1, FGF11, UNC80, GABRG2, CLHC1, ST8SIA3, UCHL1, MRPL46, CLEC18C, COX16, BIN3,
KCNQ1, LINGO4, SNCB, ALLC, NR2E1, TBC1D23, DDX24, C4orf50, CLEC18A, TMEM145, SHANK1, RGS7, ATP10A, MTRNR2L1, PITRM1, NEFM, CAMKV, ARHGEF33, SLC29A1, SHC3, CNIH2, PDCD5, SORCS3, MYT1L, GABARAP,
LUZP2, L1CAM, INSRR, ATP6V1G2, NRSN1, TBX3, FAM186A, SCN3A, SERINC1, BSCL2, MTERF2, MCOLN1, PPA1, TRIM24, ZFHX4, BBS10, NCAM2, GBP7, KIF5A, WNT11, DLX1, ATP8A2, CEND1, DPYSL5, APOC1,
HSPA4L, CLEC18B, CCND2, NEIL2, IFI27L2, KCNJ9, CELSR3, MED21, C20orf144, SPRY3, PLPPR5, RXYLT1, LRRC4C, CCDC184, FAM163B, DNAJB4, SRRM4, SYNGR3, SNAP25, SANBR, EID1, ZDHHC2, RAD1, DNAJA1, AP3B2,
NDEL1, RGS4, FAM133A, SYN1, C4A, CEBPZOS, CAB39L, FGF12, AUH, SDF2, EIF2B2, FAM135B, ATP1B3, ALDH3A2, FAIM2, LAGE3, KCNQ3, ZFAND5, CD55, ADIPOR2, PCDHGA12, SYT5, NFS1, METTL1, DNAJB1,
JAKMIP2, TRIM67, KCNG3, JPH3, BCL2L13, STMN4, PTRHD1, NR4A1, TMA7, AKIP1, B4GALT7, FCN2, NRIP3, NQO2, PPFIA2, NKAIN3, PON1, SLC9A6, SEMA6A, TNR, ARHGEF3, DPM1, AMDHD1, RELN, CYYR1,
TIPARP, BET1, PRKAR2B, SNX3, PCDHA8, HTR2B, TAX1BP1, TSPYL4, RALYL, IL20, RIMBP2, PBXIP1, ZNF189, LARP4, TERF2IP, TLCD5, C4B, RFX6, DNAJC25, MAST1, TAF9, CNTNAP4, TCEAL5, CCDC144NL, AQP2,
ARFGEF2, APLP1, INA, MYEF2, EML5, MBNL2, CHRNB2, PON2, LRRTM2, SGCE, C1RL, PHKA1, BAALC, MT3, KIAA1958, SLC27A6, SV2C, RPS26, RIMS3, CYP2W1, CCDC73, DNAJC6, TMEM150C, MICU2, HSDL2-AS1,
NOL10, SLC7A14, UBBP4, PSMA2, CHRNB1, TMBIM4, IAH1, FLRT1, SNAP91, AMIGO1, REXO1, SNCG, MAMSTR, ARHGAP18, FAM117B, UROD, CARTPT, GABBR2, TAFA1, BAIAP3, GSTA3, TTC8, LIPE, TRAPPC4, SPMIP4,
KRT9, KCNC1, SAXO5, GABRQ, FAM131A, LHFPL4, GDAP1, SULT2A1, BSDC1, ABHD14A, ABCD1, HPCAL4, HACD3, TM2D1, TMEM41A, PCDHA9, C11orf96, DPP10, ETFRF1, NCBP2L, CCDC38, RHBDL3, NSDHL, SNTB1, PTPRN,
TOMM34, MTFR1L, NALCN, GTF2H5, VAT1, HELQ, TTC9B, MMAB, DLX2, RPH3A, NANOS1, GHRHR, CACNA1D, GRM3, RPRD1A, FMC1, TSPYL1, ADGRA1, ASPH, JAGN1, ACTL6B, MED25, ELP6, PCDHA1, SDC3,
BCAT2, FOSL2, KLHL15, SERPINA5, TMEM70, OCRL, PNMA2, TMEM14C, NDUFAF7, CAAP1, WDFY2, BRMS1L, DEXI, CIBAR1, PCLO, DNAJB9, MAPK8IP2, BBIP1, B3GNT1, GRIA3, FICD, FIBCD1, SCNN1D, URGCP, EID2,
ZNG1A, SSTR5, ATCAY, BMP8B, ZNF10, FLYWCH2, B4GALT5, PAFAH1B2, RAB3C, SCG5, SMIM18, SOD1, BEX1, CELF3, FGFR1OP2, BRINP1, C1D, AVPI1, CNN3, IGIP, PCSK2, VEPH1, ALK, OR10AD1, CERS2,
ALG2, NPY, MSI2, NLGN3, SUGT1, SLC6A9, GATD1, TMEM200C, CCNH, FBN2, DLEU2L, PCED1B, LONRF2, LRRTM3, CALM2, MTG2, KIF3A, MOCS2, IL23R, SLC6A17, FAM20B, MPP4, STIP1, GRID2, CPLX2,
GABRA1, ELAVL2, ERGIC1, USP33, IGLON5, CDH12, FAM222A, LIMS1, PTH1R, GLRA3, NDUFAF3, PTP4A1, CACNA1E, GPR158, NEK7, NFIL3, SV2A, BRSK1, CDH2, TNRC6A, PPP2R1A, HSD3B1, KIFAP3, GBE1, PNO1,
HDHD3, TXNL4A, ARRDC1-AS1, SYT14, KIF3C, SCG3, RRM2B, SIMC1, ABCB4, INTS9, MORF4L1, ATP4A, RADX, SLC25A19, RAB38, MIDN, CDCP2, SIGLEC11, ZNF226, KCNA6, UCHL3, ABHD8, VSX1, ATP6V1G1, SFXN4,
HNRNPH2, POR, SLC22A17, NPM2, ANKRD52, ISCA1, ZNF680, DYNLT2, GRM6, TSPAN17, ADAM22, REG3G, CLPTM1, GALNT13, CDK20, DACH1, CELF6, IREB2, TRAPPC6B, CIB4, FRMD5, CNKSR2, MAP1LC3B2, H2AC15, ANKRD42,
TMEM242, RNF7, LRRC73, KIF1A, SLC4A8, ZBED8L, RAB21, NIM1K, UGCG, KIF17, DDR2, TSPAN12, BBS7, CCT8, KLHDC8A, OR2L13, POU3F1, MRPL42, EIF4A3, NDUFB4, HIBADH, PIRT, GTPBP4, SNRPE, GABARAPL2,
SARAF, CTH, CCDC28A, TDRD9, RASL10A, HERC4, CADPS, SVOPL, PLCXD3, C18orf32, G6PC3, MLF2, SHISA7, MTFR1, ORC3, NDRG4, NTNG1, FAM171B, GDAP1L1, SELENOH, NDUFA11, CAMK2N2, NECAB3, MEGF10, GCGR,
JKAMP, TSPAN7, TYW5, TOMM6, RAB3A, TCAF1, ZBTB8B, TMEM221, RCBTB1, HIBCH, SAP18, TSEN34, ZNF75D, LRRC4B, NPTX1, GRIK3, GPR61, RAB20, PLAGL1, UBE2H, VAMP4, RHBDD3, RANBP2, CFAP20, LACTB,
MTRNR2L9, BTBD17, TTC23L, HSD17B4, EML2-AS1, ABTB2, LY6S-AS1, ZNF451, CTNS, HCN1, KIF5C, ELOVL5, GRIA4, UNC50, SUGCT, XKR7, DCTN6, HSP90AA1, HDHD2, SULT4A1, SPIRE1, ATPAF1, PRDX2, RIPPLY2, SCCPDH,
VAV2, FGF17, DIRAS3, CCDC74A, BTF3L4, NDUFA5, RNF112, PABPC1L2A, STMN2, GPAM, CACNA2D3, KCNH8, RTBDN, SYT9, MTMR7, NSUN4, GALR1, TMEM151A, MAPK8IP1, FOCAD, PABPC1L2B, NYAP1, SLC33A1, GSTM1, CHRFAM7A,
CETN3, ABCG1, DDX25, CDKL3, DISP3, JAKMIP1, LINC00632, CDK5, CPB1, TBX20, NCDN, AGTR1, DPY30, DAB2, CHCHD1, WBP2, ATP1A3, CCT6B, BCAN, TVP23C-CDRT4, DNAJA3, LHCGR, PNKP, TCP11X1, PEG3,
UBE2B, COQ10A, POMC, CIAO1, NDUFB11, GJA1, MTRNR2L12, OLFM1, C1orf94, EMC9, GPR83, TLCD3B, BST2, MAT2A, SLC16A2, H2AC25, SLF2, ZNF449, OPA3, TMX4, KNDC1, WNK3, GRHPR, JMJD6, ANO8,
SLITRK1, IFRD1, NUDT19, DCAF10, PAK5, PRPS2, USE1, MDP1, ZIM2, NT5C1B, DYNC1I1, BRSK2, MLLT11, UBA5, ABCA8, GET1, SSTR2, C1orf226, NECAP1, CACNA1B, GABRD, NDUFS8, AMFR, CCDC107, TEX26,
HCN2, ELOC, SELENOT, PSTK, MPZ, REPS2, BEX2, DCUN1D4, PNRC1, HS1BP3, MAPRE2, STUB1, SCML2, ABCC3, ZCRB1, SYT1, ABCC8, URI1, APOE, RGS5, TMEM230, ARMCX1, ADCYAP1R1, NPY1R, SELENOK,
IMPACT, SORBS2, UBAP1, RNF187, FN3K, PTRH2, MRPL30, MGST1, ZNF160, FITM2, BAMBI, STMP1, ANKRD13C-DT, PHLPP1, SKIC8, PINK1, IER3IP1, KIRREL3, PAM, TMEM245, HSPA12A, PRSS37, PHACTR2, TAPT1, TBC1D15,
ACSF2, NRK, CISD2, DCAF12, RGPD4, TRMT112, CYP46A1, C19orf18, SPOCK3, CNPY2, ZNF428, TMED7-TICAM2, SAT2, TEX2, POLN, PSD2, NEFH, CNTN6, RXFP1, PTPMT1, NOL4, MROH2B, DLG5, ST3GAL4, INSM1,
SCN2A, IGSF21, MED12L, FSTL3, CDH10, SNAPC1, C14orf39, PLD5, CCDC159, PARK7, MED31, CSDC2, CADM2, PEX10, RPL24, GLRX2, ATF1, KBTBD3, SLC46A1, ZNF415, NGFR, COL20A1, LYPLAL1, SMS, SLIT2,
CTXN2, STRADB, EEF1AKMT1, IGSF11, CUTA, ELK1, RGS8, MATCAP1, SLC4A1AP, MLEC, HMGN5, DUSP23, TREM2, NSUN6, ARL6IP1, ACSBG1, ADGRL3, POLE4, NALF1, ENO2, MZT1, ZFYVE27, GRB14, STX18, ADGRB2,
HGF, SIRT4, GRM7, STX4, MTA3, IL1RAPL2, COQ8A, RWDD1, MTX2, TMEM18, C1orf56, GRK4, CACNA1I, MRPL36, SMIM12, SLC5A8, COLGALT2, C19orf12, ACSL4, ARMC9, CPN2, NIT1, C2orf76, RAB6C, PPP2R2D,
CCBE1, RPL26L1, PIERCE1, IFIT1, FAM162B, PRKACA, TVP23B, RNF14, SLC1A2, DNAJC5G, CDH19, ANAPC13, IL13RA2, ZNF436-AS1, CKS2, TCEAL9, CHIC1, TKFC, TMEM208, PCCB, LYVE1, ZCCHC17, TAS2R10, SLC26A1, FRRS1L,
MTCL3, SPATA8, MRPS11, SLC26A2, ELAVL3, SUPT4H1, ZC3H7B, ZC3H11D, MADD, RLIM, SLC30A3, MGAT4C, THEM4, FTCDNL1, TMEM237, SLC37A2, PDK4, NCAN, DNAJC19, DPYS, NDFIP1, MRPS14, PGAM4, LRRC71, CLK1,
CNNM2, RNF17, TFAP2B, P4HTM, CCN4, COX15, PSD3, MTCP1, SLC1A4, GALM, PIANP, AMPD2, TMEM165, VSTM2A, PHYHIPL, ANKRD39, RPS27L, SNRNP27, COBLL1, WNT4, TXNDC15, SPRY4, PAK3, SPMIP3, GOLT1B,
PLA2G4A, OLAH, EIF2B3, INPP5F, C16orf95, NDRG3, NGEF, FBXO2, ETFBKMT, TXNL1, L3MBTL3, CNTN1, FHOD3, IDH1, MRPL22, GATA6, ARL6IP4, SERINC3, LDLR, RBP1, NUDT7, ERICH3, TMEM52, EEF1E1, BCAS2,
LRRC24, SPSB3, ACYP2, NIPSNAP3B, BCAP31, ETAA1, UCN, MINPP1, RNF133, AKNAD1, MS4A14, TSPYL2, ZNF891, PMPCA, GPR22, COX18, HMGN3, VPS45, HIF1A, POP5, GABRB2, TRAPPC11, CPLX1, EIF1B, NACAD,
RANGAP1, ACACB, TMEM198, TMOD1, AADAC, H2BC26, ATP6V1B2, SYT3, MRAS, IMMT, ARL1, MRPL39, USP13, PLEKHM3, SLC8A3, FASTKD5, OPTN, LCA5L, UBE2D3, KLHDC10, BAHD1, ARSF, EPOR, PAM16, PDK1,
ADGRB3, SPCS2, UQCRB, FAM89A, TMEM14A, DGKG, LAMC3, FAM174A, SPTBN4, PPTC7, EMC2, SPATA6, TMEM205, TMEM17, FABP6, KIFBP, SNAP47, PLA2G4C, CTSD, OSBP2, BTBD8, HSF4, FNDC3A, CFAP74, TCP11X2,
SLC25A21, PIP4P2, ASTN2, LACTB2, ITGA2, SYT11, OLFM3, PHYHIP, LRRC8D, CACNA1A, DCTN4, TIMM17A, SEC63

Low expression (390):
H1-4, AP1M2, ZNF408, TJP3, NOXO1, DEGS2, MND1, SMIM24, SMAD3, TRIM55, LAMB4, EGFL6, LAD1, FAM3B, RHOV, SLC25A15, BICDL2, MYLK2, TMPRSS4, ENTPD8, CDCA7L, GAS8-AS1, STK40, VWA2, IDH2,
LRIG1, SLC5A1, OOEP, TUBB8, SNX31, EGF, TNNI1, DNAJB13, TYMSOS, GLDC, PXT1, DNAJC5B, SPINK1, CCR6, MYO18A, BARX2, AMN, KIF12, ALDH3B2, IL31RA, MET, TMEM131L, MYBPC2, TMEM92, EPS8L1,
ANXA11, BDKRB1, ARHGAP24, FAM3D, EFCAB8, CLEC4F, CD82, BRME1, FSD2, POU5F1, GRB7, E2F8, CYP4F22, SLC4A5, MKRN3, ENC1, MYL11, EIF1AY, STX19, FSCN3, PDSS1, RDM1, OR2C1, KIRREL2, NCR1,
KRT6A, LRRC2-AS1, TRPM6, ABCA4, FOXP3, ST6GALNAC1, PPP2R5A, AOC1, FOXP1, SPATA31G1, FOXJ1, HES5, KIR3DL2, HPSE2, RAB25, KDM5D, ERFE, NPIPB9, GCNT3, SMAD1, CCR9, EPPK1, KBTBD4, SH2D3A, PYCARD-AS1,
NPIPB7, ZNF385C, UTY, DNAH3, AMBP, FRAT2, CDRT15, ACSS1, PLA2G4F, HIVEP1, TK1, CCR8, TMEM256-PLSCR3, CLDN14, ZBED2, TRIM65, ZNF385D, PRAP1, AFMID, RELL1, BCO1, NCCRP1, GUCY2D, SEMA4A, CNR2,
LTA, COXFA4L3, FAM221B, TUBAL3, TMPRSS11E, MFHAS1, SLC16A5, C19orf47, MEF2B, ZYG11A, PLCXD1, GGT2P, HSD17B2, TNK1, NOTCH1, CCNE2, SHISA2, FAT1, BARD1, CDH1, SLC5A2, PP2D1, TAS2R19, KIF25, KIR2DL4,
CKM, ARHGEF38, UPK1B, CYP4A11, SLC22A14, CRYBG2, PKD1L1, WEE2, SULT1C2, SLC22A23, RAPGEF2, OR13A1, GP1BA, FSCN2, GRM4, EDN1, IGSF9, S100A14, GP6, LIMD1, VTCN1, ZNF710, LMO4, AGR3, RCVRN,
CEACAM5, TCF19, FBXO46, TMEM184A, PTGR3, DRD4, JUP, SLC28A3, CFTR, ADGRF3, VIL1, FYB2, SH2B2, EIF4EBP1, NR3C1, PLEKHA7, GP2, PDE4D, ZNF878, PTGDR2, PHGDH, MEX3B, FRMD4B, KEL, DOP1B,
KLK11, TEX22, MBP, CNKSR1, LRRC18, CEP72, TAS2R31, LRRIQ4, PRAG1, CHAF1B, CD160, TMC4, GSDMC, GSDMB, PRR5-ARHGAP8, SYMPK, STXBP6, TBC1D1, NIPAL4, TIFAB, DDX3Y, CALCB, C17orf67, GAS2L2, ZCCHC2,
STON2, SLC23A1, SCLY, SLC52A1, PER2, SACK1E, ODC1, PLEKHG3, METAP1, LGALS4, TOMM20L, C3orf49, RAB19, CTSG, CREBBP, CAPN6, UCN2, PSMF1, CBFA2T3, ZNF99, CLIC6, SLC9C1, CLDN4, SUV39H1, MYL2,
CHD7, CAPN12, B3GNT3, A2ML1, PHEX, CILP2, ERBB2, CASP6, ATAD3C, PERM1, MAB21L3, IL17REL, RBM44, CAPN14, SFN, CFAP276, LIPC, SLC39A2, CHI3L1, NRF1, MAB21L4, CLDN24, FOXO3, MAD1L1, MYBPH,
CTRC, LRRD1, ANP32A, PAX5, PPDPF, TMSB4Y, FAM76A, GEMIN7, FOXI2, SRMS, GJA3, MS4A3, RPS4Y1, PSORS1C2, C8orf48, RTKN2, MYCL, ZBED4, PLEKHG1, ZNF300, EREG, KLRF1, MPZL3, RTN4RL2, ADAD2,
MUC4, TDRD1, RNASEH2A, SLC38A1, PTPRK, SMARCC1, TMEM213, FAM222B, ORAI1, NLN, SMTNL2, RAB44, PYCR1, CARM1, RFPL4A, CHRNA1, C6orf58, DRAXIN, WDR62, PLEC, SKA3, HHLA2, INHBE, KREMEN2, CLCA4,
ARRB1, ZNF788P, CISH, ACSM1, ITIH5, TM4SF19, TGFA, PRKAG2, SPTBN5, KLHL10, CRISP3, PKP3, OR5K2, PRSS42P, FUT6, TRMT9B, RBBP8NL, MAJIN, UPK3BL1, ACSBG2, AQP3, ZXDC, PI3, N4BP2, ZNF526,
ZNF282, ZBTB39, GIPR, TMEM171, CDCA7, ASIP, ALOXE3, GPR45, TLE3, OIT3, CXCL6, ACKR3, ACR, RAF1, CCL17, PDE7A, MCM2, MAP2K6, PASK, KRT13, KRT4, MSLN, FBXO39, TESK2, ZNF622,
NET1, ITPRIPL1, STK31, LRIG3, GPAT3, MRPL11, NIPAL1, UGT2B7, NCK2, MAVS, DTX4, LMAN2, TNS4, XRCC3, PODNL1
